# pseudopodium

Organism: Xenopus laevis
Source: Gene Ontology annotations
Aspect: cellular component
Evidence codes: IEA electronic annotation

A temporary protrusion or retractile process of a cell, associated with flowing movements of the protoplasm, and serving for locomotion and feeding.

Genes annotated directly (1):
- arrb1.S (arrestin beta 1 S homeolog): located in, IEA

Further genes annotated to more specific terms (2):
- rab25.S (RAB25, member RAS oncogene family S homeolog)
- rab25.L (RAB25, member RAS oncogene family L homeolog)

Identifier: GO:0031143
Synonyms: pseudopod; pseudopodial protrusion
Parent terms: is a plasma membrane bounded cell projection
Child terms with annotated genes: pseudopodium membrane (2)
